Transcription factor: C15
Species: Drosophila melanogaster
Database: TFLink, small- and large-scale evidence

Targets (173):
chb, CG40045-RA, CG34316, CG32756, l(3)80Fg, CG34396, ND-20, RpL38, CG31998, CG12567, aay, Lamp1, plexA-RB, Plod, CG33303-RA, Parp1, CG6465, CG12567-RC, TH1, Cyt-b5, Nup98-96, Syt7, Sirt1, CheB93b-RA, disco-r,
Hcf, AstC, PMCA, fuss, ifc, Ugt316A1, AsnS, Drat, CG3651, bab2, Tsp42Ed, mbc, ro, S6KL, DIP-kappa, Grip71, mew, pie, ERp60, CG14762, Akt, Dap160, Kif3C, Tsp42Ee, CG32016-RC,
beat-Ia, mor, CheB93b, lgs, CG7647, CG31821, GstE13, d4, CG8839, CG32194, beat-Ia-RA, InR, toc-RF, mei-41, mthl1, Atf6, Sfxn2, mrt, Klp10A, Acsf2, Duba, Hr78, CG14464, CG10466, gw,
CG14762-RA, CG6961, Art3, CYLD, CG11630, CG12567-RE, CG11630-RA, CG32017, mys, eEF1alpha1, mRpS5, Brf, PlexA, mbc-RA, Rme-8-RA, PolQ, anne, CG10283-RB, lobo, CG3085, Rrp42, Rme-8, CG13405, pths, CG14990,
CG42832, CG12896, mt:ND4L, toc, CG6962, DnaJ-H, CG17337-RA, dpr19, fs(1)h, l(1)G0196, LanB2, Cndp2, SNRPG, mRpS10, ana3, CG14990-RA, IntS3, Oseg2, CG31368, CG10283, CG11093-RA, Kdm4A, MED21, CG41378-RA, Zip102B,
CG14451, CG18259, CG40045, DnaJ-H-RB, CG10376, sds22, Hml, CG3407, grnd, Faf2, CG31998-RA, CG33062, Rad23, CG5364, mri, Wdfy2, CG13087-RA, da, Fis1, Ac78C-RA, CaMKI, Chd3, CG10602, klar, Hel89B,
Prosbeta1, Slip1, Stlk, 4E-T, Ubr1, Sarm, Tfb1, Crk, Ac78C, T48, RtcB, CG41378, CG5335, Rnf11, mRpL13, CG14645, Trf2, CG10343, CDK2AP1, sxc, foxo, Mccc2, rno
